Vascular calcification
Homo sapiens, miEAA, MNDR precursor

microRNAs (414):
hsa-let-7b, hsa-let-7c, hsa-let-7d, hsa-let-7e, hsa-let-7g, hsa-let-7i, hsa-mir-100, hsa-mir-106a, hsa-mir-106b, hsa-mir-107, hsa-mir-10a, hsa-mir-10b, hsa-mir-1179, hsa-mir-1180, hsa-mir-1181, hsa-mir-1183, hsa-mir-1202, hsa-mir-1207, hsa-mir-122, hsa-mir-1224, hsa-mir-1227, hsa-mir-1228, hsa-mir-1229, hsa-mir-1231, hsa-mir-1234,
hsa-mir-1236, hsa-mir-1245a, hsa-mir-1245b, hsa-mir-1246, hsa-mir-1247, hsa-mir-1249, hsa-mir-1256, hsa-mir-1258, hsa-mir-125a, hsa-mir-126, hsa-mir-1260a, hsa-mir-1266, hsa-mir-127, hsa-mir-1271, hsa-mir-1273c, hsa-mir-1275, hsa-mir-1286, hsa-mir-1287, hsa-mir-1290, hsa-mir-1293, hsa-mir-1296, hsa-mir-1297, hsa-mir-1299, hsa-mir-1301, hsa-mir-1303,
hsa-mir-1305, hsa-mir-130a, hsa-mir-130b, hsa-mir-132, hsa-mir-1322, hsa-mir-1323, hsa-mir-133b, hsa-mir-134, hsa-mir-135b, hsa-mir-136, hsa-mir-139, hsa-mir-140, hsa-mir-141, hsa-mir-142, hsa-mir-143, hsa-mir-144, hsa-mir-145, hsa-mir-1469, hsa-mir-146a, hsa-mir-146b, hsa-mir-1471, hsa-mir-147a, hsa-mir-147b, hsa-mir-148a, hsa-mir-148b,
hsa-mir-149, hsa-mir-150, hsa-mir-151a, hsa-mir-151b, hsa-mir-152, hsa-mir-154, hsa-mir-155, hsa-mir-15a, hsa-mir-15b, hsa-mir-17, hsa-mir-181c, hsa-mir-181d, hsa-mir-182, hsa-mir-1827, hsa-mir-183, hsa-mir-185, hsa-mir-186, hsa-mir-187, hsa-mir-188, hsa-mir-18a, hsa-mir-18b, hsa-mir-1909, hsa-mir-190a, hsa-mir-190b, hsa-mir-191,
hsa-mir-1915, hsa-mir-192, hsa-mir-193a, hsa-mir-193b, hsa-mir-195, hsa-mir-196b, hsa-mir-197, hsa-mir-198, hsa-mir-199b, hsa-mir-19a, hsa-mir-200a, hsa-mir-200b, hsa-mir-200c, hsa-mir-202, hsa-mir-204, hsa-mir-205, hsa-mir-208a, hsa-mir-208b, hsa-mir-20a, hsa-mir-20b, hsa-mir-21, hsa-mir-210, hsa-mir-211, hsa-mir-2110, hsa-mir-212,
hsa-mir-214, hsa-mir-215, hsa-mir-216a, hsa-mir-216b, hsa-mir-217, hsa-mir-22, hsa-mir-221, hsa-mir-222, hsa-mir-223, hsa-mir-224, hsa-mir-2355, hsa-mir-23a, hsa-mir-23b, hsa-mir-25, hsa-mir-26b, hsa-mir-27a, hsa-mir-27b, hsa-mir-28, hsa-mir-2861, hsa-mir-296, hsa-mir-297, hsa-mir-298, hsa-mir-299, hsa-mir-29a, hsa-mir-29c,
hsa-mir-300, hsa-mir-301a, hsa-mir-301b, hsa-mir-302a, hsa-mir-302b, hsa-mir-302c, hsa-mir-302d, hsa-mir-302e, hsa-mir-302f, hsa-mir-30a, hsa-mir-30b, hsa-mir-30c-1, hsa-mir-30c-2, hsa-mir-30d, hsa-mir-30e, hsa-mir-31, hsa-mir-3148, hsa-mir-3151, hsa-mir-3163, hsa-mir-3186, hsa-mir-3196, hsa-mir-32, hsa-mir-320a, hsa-mir-320e, hsa-mir-323a,
hsa-mir-323b, hsa-mir-324, hsa-mir-325, hsa-mir-326, hsa-mir-328, hsa-mir-330, hsa-mir-331, hsa-mir-335, hsa-mir-337, hsa-mir-338, hsa-mir-339, hsa-mir-33a, hsa-mir-33b, hsa-mir-340, hsa-mir-342, hsa-mir-345, hsa-mir-346, hsa-mir-34a, hsa-mir-34b, hsa-mir-34c, hsa-mir-361, hsa-mir-362, hsa-mir-363, hsa-mir-365a, hsa-mir-365b,
hsa-mir-367, hsa-mir-369, hsa-mir-370, hsa-mir-371a, hsa-mir-372, hsa-mir-373, hsa-mir-374a, hsa-mir-374b, hsa-mir-375, hsa-mir-376b, hsa-mir-376c, hsa-mir-377, hsa-mir-378a, hsa-mir-378b, hsa-mir-378c, hsa-mir-378e, hsa-mir-378f, hsa-mir-378g, hsa-mir-378h, hsa-mir-378i, hsa-mir-379, hsa-mir-381, hsa-mir-382, hsa-mir-383, hsa-mir-384,
hsa-mir-3940, hsa-mir-409, hsa-mir-410, hsa-mir-411, hsa-mir-421, hsa-mir-422a, hsa-mir-423, hsa-mir-424, hsa-mir-425, hsa-mir-4257, hsa-mir-429, hsa-mir-4306, hsa-mir-431, hsa-mir-432, hsa-mir-433, hsa-mir-448, hsa-mir-449a, hsa-mir-449b, hsa-mir-449c, hsa-mir-450b, hsa-mir-451a, hsa-mir-451b, hsa-mir-452, hsa-mir-454, hsa-mir-455,
hsa-mir-483, hsa-mir-484, hsa-mir-485, hsa-mir-487a, hsa-mir-487b, hsa-mir-488, hsa-mir-489, hsa-mir-490, hsa-mir-491, hsa-mir-492, hsa-mir-493, hsa-mir-494, hsa-mir-495, hsa-mir-497, hsa-mir-498, hsa-mir-499a, hsa-mir-499b, hsa-mir-500a, hsa-mir-500b, hsa-mir-501, hsa-mir-502, hsa-mir-503, hsa-mir-504, hsa-mir-505, hsa-mir-506,
hsa-mir-507, hsa-mir-508, hsa-mir-510, hsa-mir-511, hsa-mir-513b, hsa-mir-513c, hsa-mir-517a, hsa-mir-517c, hsa-mir-518b, hsa-mir-518c, hsa-mir-518e, hsa-mir-518f, hsa-mir-519b, hsa-mir-519c, hsa-mir-519d, hsa-mir-519e, hsa-mir-520a, hsa-mir-520b, hsa-mir-520c, hsa-mir-520d, hsa-mir-520e, hsa-mir-520f, hsa-mir-520g, hsa-mir-520h, hsa-mir-522,
hsa-mir-523, hsa-mir-524, hsa-mir-525, hsa-mir-526b, hsa-mir-527, hsa-mir-532, hsa-mir-539, hsa-mir-542, hsa-mir-544a, hsa-mir-544b, hsa-mir-545, hsa-mir-548b, hsa-mir-548c, hsa-mir-551a, hsa-mir-552, hsa-mir-557, hsa-mir-561, hsa-mir-564, hsa-mir-567, hsa-mir-569, hsa-mir-570, hsa-mir-571, hsa-mir-572, hsa-mir-574, hsa-mir-575,
hsa-mir-577, hsa-mir-582, hsa-mir-583, hsa-mir-584, hsa-mir-589, hsa-mir-590, hsa-mir-591, hsa-mir-592, hsa-mir-593, hsa-mir-595, hsa-mir-596, hsa-mir-598, hsa-mir-599, hsa-mir-600, hsa-mir-601, hsa-mir-602, hsa-mir-603, hsa-mir-605, hsa-mir-608, hsa-mir-610, hsa-mir-611, hsa-mir-612, hsa-mir-614, hsa-mir-615, hsa-mir-616,
hsa-mir-617, hsa-mir-619, hsa-mir-621, hsa-mir-622, hsa-mir-624, hsa-mir-625, hsa-mir-627, hsa-mir-628, hsa-mir-629, hsa-mir-630, hsa-mir-632, hsa-mir-633, hsa-mir-635, hsa-mir-636, hsa-mir-637, hsa-mir-638, hsa-mir-640, hsa-mir-641, hsa-mir-642a, hsa-mir-642b, hsa-mir-646, hsa-mir-647, hsa-mir-648, hsa-mir-650, hsa-mir-652,
hsa-mir-654, hsa-mir-655, hsa-mir-657, hsa-mir-658, hsa-mir-659, hsa-mir-660, hsa-mir-661, hsa-mir-662, hsa-mir-663a, hsa-mir-663b, hsa-mir-668, hsa-mir-671, hsa-mir-675, hsa-mir-708, hsa-mir-711, hsa-mir-718, hsa-mir-744, hsa-mir-758, hsa-mir-760, hsa-mir-765, hsa-mir-766, hsa-mir-767, hsa-mir-769, hsa-mir-873, hsa-mir-874,
hsa-mir-885, hsa-mir-922, hsa-mir-92b, hsa-mir-93, hsa-mir-933, hsa-mir-935, hsa-mir-938, hsa-mir-942, hsa-mir-944, hsa-mir-95, hsa-mir-96, hsa-mir-98, hsa-mir-99a, hsa-mir-99b
